Gene set: H3K9me3_CD14-positive monocyte_hg19_1
Species: Homo sapiens
Database: Harmonizome dataset ENCODE Histone Modification Site Profiles
Set type: histone modification site profile
Association: gene-histone modification site profile associations by modification of histone near gene in cell line
Measurement: histone DNA-binding by ChIP-seq

Genes (2916):
A4GALT, AADAT, AARD, ABCA17P, ABCA3, ABCC8, ABCD1, ABCG4, ABLIM2, ACADL, ACAN, ACE, ACHE, ACOT12, ACOXL, ACSL6, ACSS3, ACTC1, ACTL6B, ACTL8, ACTN2, ACVR1C, ACVR2B, ACVRL1, ACYP2,
ADAD1, ADAM11, ADAM12, ADAM23, ADAM29, ADAM3A, ADAMTS1, ADAMTS15, ADAMTS17, ADAMTS19, ADAMTS2, ADAMTS20, ADAMTS7, ADAMTS8, ADAMTS9, ADAMTS9-AS2, ADAMTSL2, ADAMTSL3, ADCY1, ADCY2, ADCY4, ADCY5, ADCY8, ADCYAP1R1, ADD2,
ADGRB1, ADGRD2, ADGRG2, ADGRG6, ADGRL4, ADGRV1, ADH6, ADM2, ADM5, ADORA2A-AS1, ADRA1A, ADRA1B, ADRA1D, ADRA2A, ADRA2B, ADRB3, AFAP1, AFAP1L1, AFAP1L2, AFDN, AFDN-DT, AGAP1, AGBL1, AGGF1, AGTR1,
AHCY, AHNAK2, AIF1L, AJAP1, AJUBA, AK5, AKAIN1, AKAP12, AKAP5, AKR7L, ALDH1A2, ALDH1A3, ALDH1L1, ALDH5A1, ALG11, ALK, ALKAL1, ALKAL2, ALKBH3, ALOX15, ALOX15P1, ALPL, ALX1, ALX3, AMER2,
AMER3, AMN, AMOT, AMOTL2, AMPH, ANGPTL2, ANGPTL8, ANK1, ANKK1, ANKRD18B, ANKRD18DP, ANKRD19P, ANKRD27, ANKRD29, ANKRD30A, ANKRD30B, ANKRD30BP2, ANKRD34B, ANKRD34C, ANKRD36BP2, ANKRD63, ANKS1B, ANKS6, ANO2, ANP32D,
ANTXR1, ANXA3, APBB2, APC2, APCDD1, APOBEC3B, AQP11, AQP4, AQP4-AS1, AR, ARFGEF3, ARHGAP20, ARHGAP36, ARHGAP39, ARHGAP4, ARHGAP40, ARHGAP6, ARHGAP8, ARHGEF10L, ARHGEF16, ARHGEF26-AS1, ARHGEF28, ARHGEF3, ARID3C, ARK2C,
ARL10, ARMH4, ARNT2, ARSI, ARSJ, ART1, ARVCF, AS3MT, ASAP3, ASCL1, ASCL4, ASIC1, ASIC2, ASIC4, ASPNAT, ASS1, ASTN2, ASXL3, ASZ1, ATOH8, ATP12A, ATP1B2, ATP2C2, ATP6AP2, ATP6V1C2,
ATP7B, ATP8A2, ATP8B1, ATP9A, ATRNL1, ATXN7L1, AVP, AXIN2, AZIN2, B3GALT5-AS1, B3GAT1, B3GAT2, B3GNT4, B3GNT9, B4GALNT2, B4GALNT3, B4GALNT4, BAAT, BACE2, BAIAP3, BAMBI, BARHL1, BARHL2, BATF3, BBOX1,
BCAN, BCAP31, BCAR3, BCL6B, BCL9, BCOR, BDNF, BEAN1, BEND2, BHLHA9, BHLHE22, BHLHE23, BHLHE41, BHMT, BICDL1, BICDL2, BIK, BIRC8, BMERB1, BMP2, BMP3, BMP6, BMP8A, BMPER, BMPR1A,
BMPR1B, BNC1, BNC2, BNIP3, BOC, BOK, BOK-AS1, BOLL, BPIFA2, BPIFC, BRD7P3, BRINP1, BRINP3, BRSK2, BSN, BSN-DT, BSND, BSX, BTC, BTG4, BTN1A1, BUB3, C10orf67, C10orf88, C11orf96,
C12orf42, C14orf132, C14orf39, C1orf198, C1orf53, C1orf87, C1QL1, C1QL2, C1QL3, C1QTNF1, C1QTNF2, C1QTNF4, C1RL-AS1, C2CD4A, C2CD4D, C2orf72, C3orf70, C3orf80, C6orf141, C7orf57, C8orf34, C9orf50, CA10, CA12, CA14,
CA4, CA7, CABCOCO1, CABLES1, CABP1, CABP7, CACHD1, CACNA1A, CACNA1B, CACNA1C, CACNA1D, CACNA1E, CACNA1G, CACNA2D1, CACNA2D3, CACNB2, CACNB4, CACNG2, CACNG3, CACNG4, CADM1, CADM2, CADM3, CADPS, CADPS2,
CALB1, CALCA, CALCB, CALCR, CAMK1G, CAMK2N2, CAMK4, CAMKV, CAMSAP2, CAP2, CAPZA3, CARD10, CARNS1, CARTPT, CASC15, CASKIN1, CASR, CASZ1, CAV1, CAV2, CAVIN1, CBLN1, CBLN2, CBR1, CBS,
CBX2, CBX7, CCBE1, CCDC102A, CCDC110, CCDC160, CCDC166, CCDC177, CCDC178, CCDC184, CCDC185, CCDC39, CCDC40, CCDC60, CCDC68, CCDC85A, CCDC85C, CCER1, CCK, CCKBR, CCN1, CCN2, CCNA1, CCND1, CCNI2,
CCNJL, CCNO, CCNP, CCNQP1, CCR10, CD151, CD276, CD300LD-AS1, CD34, CD7, CD70, CD8A, CD9, CDC14B, CDC20B, CDC27, CDC50B, CDH1, CDH11, CDH13, CDH22, CDH23, CDH3, CDH4, CDH6,
CDH8, CDHR1, CDIP1, CDK5R2, CDO1, CDON, CDR1, CDR2L, CDX1, CDX4, CECR7, CELF3, CELF4, CELSR1, CELSR3, CEMIP, CENPI, CENPV, CEP15, CEP170B, CERCAM, CFAP144, CFAP144P1, CFAP276, CFAP300,
CFAP65, CFAP69, CFAP77, CFAP90, CFAP91, CFHR4, CFTR, CGN, CGNL1, CH25H, CHAD, CHAT, CHD5, CHDH, CHEK2P2, CHGB, CHN1, CHP2, CHPF, CHRD, CHRDL2, CHRM2, CHRM4, CHRNA3, CHRNA7,
CHRNB1, CHST1, CHST6, CHST7, CHST9, CHSY3, CIART, CIDEA, CIMIP2C, CITED1, CKB, CLCN4, CLDN1, CLDN11, CLDN3, CLDN5, CLDN7, CLDN8, CLEC14A, CLIC6, CLLU1-AS1, CLMP, CLSTN2, CLSTN3, CLTCL1,
CLVS1, CLVS2, CMA1, CMTM2, CMYA5, CNGA3, CNIH3, CNKSR2, CNMD, CNN3, CNNM1, CNPY1, CNR1, CNTFR, CNTN1, CNTN2, CNTNAP1, COBLL1, COCH, COL11A1, COL12A1, COL13A1, COL14A1, COL15A1, COL16A1,
COL18A1, COL19A1, COL1A1, COL21A1, COL25A1, COL26A1, COL27A1, COL2A1, COL4A3, COL4A4, COL4A5, COL4A6, COL5A1, COL6A5, COL7A1, COL8A1, COL9A2, COL9A3, COLEC12, COLGALT2, COMMD5, COMP, COPZ2, CORO2B, COX7B2,
COX8C, COXFA4L2, CPE, CPEB1, CPLX2, CPNE4, CPNE5, CPNE9, CPT1C, CPXM1, CR2, CRABP1, CRABP2, CRACDL, CRCT1, CREG2, CRH, CRHBP, CRIM1, CRIP1, CRIP2, CRISP2, CRMA, CRMP1, CRNDE,
CRTAC1, CRYBA2, CSF1, CSNK2A1, CSPG4, CSPG5, CSRP2, CST6, CT62, CTAGE1, CTHRC1, CTSL3P, CTSV, CTTNBP2, CUX2, CWH43, CXADR, CXCL12, CXCL14, CXXC4, CYB5R2, CYGB, CYP11A1, CYP17A1, CYP1A1,
CYP24A1, CYP26B1, CYP27B1, CYP2J2, CYP39A1, CYP4F29P, CYP4Z2P, CYS1, CYYR1, DAAM2, DAB1, DACH2, DACT1, DACT2, DAZL, DBN1, DBNDD1, DBNDD2, DBX1, DBX2, DCAF12L1, DCAF4L1, DCAF8L1, DCBLD1, DCC,
DCHS1, DCHS2, DCLK2, DDAH1, DDI1, DDIT4L, DDN, DDX11L1, DDX11L9, DDX25, DDX4, DEF8, DEFA6, DEFB133, DEGS2, DEUP1, DGKI, DGKK, DGKZ, DIO3, DIPK1B, DIPK1C, DIPK2B, DISP3, DKFZP434A062,
DKK1, DKK2, DKK3, DKKL1, DLG5, DLGAP1, DLK1, DLK2, DLL4, DLX2, DLX3, DLX6, DMC1, DMPK, DMRT1, DNAAF3, DNAH11, DNAH2, DNAH8, DNER, DOC2A, DOC2B, DOCK1, DOCK3, DOCK9,
DOK5, DOK6, DPF3, DPYS, DPYSL2, DPYSL3, DPYSL4, DPYSL5, DRAXIN, DRC5, DRD2, DRD4, DRD5, DSC3, DSCAM, DSCAML1, DSEL, DSG2, DSP, DSTN, DTX1, DUOX1, DUOX2, DUOXA1, DUOXA2,
DUSP15, DUSP26, DUSP8, DUSP9, DZIP1, EBF3, EBF4, ECE1, ECEL1, ECEL1P2, ECRG4, EDIL3, EFCC1, EFEMP1, EFNA1, EFNA3, EFNB2, EFNB3, EFR3B, EFS, EGFL6, EGFL7, EGFLAM, EGLN3, EGR2,
EGR3, EGR4, EIF4E1B, EIF5A2, ELAPOR1, ELAVL3, ELAVL4, ELFN1, ELFN2, ELMOD1, ELN, ELOA2, ELOA3BP, ELOA3P, ELOVL2, ELOVL4, ELOVL7, EMID1, EMILIN3, EML1, EML6, EMP2, EMX1, EMX2, ENAH,
ENDOV, ENO2, ENO4, ENOX1, ENPP1, ENTPD2, ENTPD3, ENTPD8, ENTREP1, EOMES, EPB41L4A, EPB41L4B, EPHA10, EPHA4, EPHA5, EPHA6, EPHA7, EPHB2, EPHB4, EPHX2, EPHX4, EPN2, EPN3, EPO, EPOP,
EPS8, ERAS, ERBB4, ERC2, ERICH5, ERMP1, ERN2, ERRFI1, ERVMER34-1, ERVV-1, ERVV-2, ESAM, ESPN, ESRP1, ESRRG, ESX1, ESYT3, ETNPPL, ETV4, ETV5, EVC, EVC2, EXOC3L4, EYA2, EYA4,
F2R, FA2H, FAAH, FADS6, FAH, FAM110B, FAM110C, FAM120A2P, FAM131B, FAM131C, FAM133A, FAM135B, FAM149A, FAM153CP, FAM162B, FAM163A, FAM167A, FAM169A, FAM171A1, FAM171A2, FAM174B, FAM181B, FAM184B, FAM20A, FAM222A,
FAM27C, FAM30A, FAM3A, FAM3B, FAM43B, FAM47A, FAM47C, FAM47E-STBD1, FAM50B, FAM78B, FAM81A, FARP1, FAT4, FAXC, FBLIM1, FBLL1, FBLN1, FBLN7, FBN1, FBXL16, FBXL21P, FBXO3, FBXO39, FCGR3B, FCRL4,
FCRLB, FEM1C, FERD3L, FERMT1, FERMT2, FEZ1, FEZF2, FFAR4, FGD3, FGF10, FGF11, FGF14, FGF17, FGF18, FGF19, FGF2, FGF20, FGF3, FGF5, FGF7, FGF9, FGFR1, FGFR2, FHDC1, FHIP2B,
FHOD3, FIBCD1, FIGN, FJX1, FKBP10, FLJ16779, FLJ36000, FLJ44511, FLNA, FLRT2, FLT1, FMN2, FMNL2, FN1, FN3K, FNDC1, FNDC4, FNDC5, FOXA1, FOXB1, FOXB2, FOXC2, FOXE1, FOXE3, FOXG1,
FOXH1, FOXI2, FOXI3, FOXJ1, FOXL1, FOXL2, FOXN4, FOXO3B, FOXP2, FOXP4, FRAS1, FREM2, FREM3, FRMD5, FRMPD1, FRMPD4, FRRS1L, FRZB, FSIP2, FST, FSTL1, FSTL4, FTHL17, FTX, FXYD6,
FXYD6-FXYD2, FXYD7, FZD10, FZD2, FZD4, FZD7, FZD9, G0S2, G6PD, GAB4, GABBR2, GABRA1, GABRA4, GABRB1, GABRB2, GABRD, GABRG2, GAD1, GAD2, GAL, GALNT12, GALNT13, GALNT14, GALNT16, GALNT18,
GALNT9, GALNTL6, GALR1, GAREM1, GAREM2, GAS1, GAS2, GAS6, GATA6, GATM, GBX1, GBX2, GCAT, GCGR, GCKR, GCM2, GCOM1, GDAP1L1, GDF10, GDF7, GEM, GEMIN8, GFI1B, GFPT2, GFRA1,
GFRA2, GFRA4, GHR, GHSR, GIPC2, GJA1, GJA3, GJA4, GJB2, GJB3, GJB6, GJC1, GJD2, GLB1L2, GLB1L3, GLDC, GLDN, GLI1, GLIS1, GLIS3, GLP1R, GLS2, GLT8D2, GLTPD2, GMNC,
GNA14, GNAI1, GNAL, GNAO1, GNAO1-AS1, GNAZ, GNG12, GNG4, GNMT, GOLGA2P5, GOLGA7B, GOLGA8A, GOLGA8B, GP1BB, GP5, GPC1, GPC3, GPC4, GPC5, GPM6B, GPR101, GPR12, GPR135, GPR137B, GPR139,
GPR143, GPR149, GPR158, GPR161, GPR176, GPR25, GPR37, GPR4, GPR50, GPR6, GPR63, GPR68, GPR83, GPRC5A, GPRC5B, GPRC5C, GPRIN1, GPRIN2, GPSM1, GRAMD2A, GRB14, GRB7, GREB1L, GREM1, GREM2,
GRHL1, GRHL2, GRHL3, GRIA2, GRIA3, GRIA4, GRID1, GRID2, GRIK1, GRIK2, GRIK3, GRIN1, GRIN2A, GRIN2B, GRIN2C, GRIN2D, GRIPAP1, GRM1, GRM3, GRM8, GRP, GRPR, GRTP1, GRWD1, GSC,
GSC2, GSDME, GSG1L, GSPT2, GSTA5, GSTM3, GSX1, GSX2, GTPBP10, GULP1, GXYLT2, GYG2, H1-0, H1-1, H2AC2P, H3-4, H3C1, H3C6, HABP4, HAP1, HAPLN1, HAPLN3, HAS2, HAS2-AS1, HAS3,
HBA1, HBM, HBQ1, HCRTR2, HDAC6, HDAC9, HDGFL1, HDGFL3, HECW1, HECW2, HELT, HES1, HES2, HES3, HES4, HES5, HES6, HES7, HEY1, HEY2, HHIP, HIC1, HID1, HIVEP3, HLF,
HMCN1, HMGA2, HMGCLL1, HMX2, HOATZ, HOMER1, HOOK1, HORMAD2, HOTAIRM1, HOTTIP, HOXA1, HOXA13, HOXA2, HOXB2, HOXB6, HOXD8, HPCA, HPCAL4, HPGD, HPSE2, HPVC1, HR, HRK, HS3ST1, HS3ST2,
HS3ST3B1, HS3ST4, HS3ST6, HS6ST3, HSD11B2, HSF4, HSPA12A, HSPA12B, HSPA2, HSPA4L, HSPA7, HTR1A, HTR6, HTRA1, HUNK, HUS1B, HYDIN, HYKK, HYMAI, ICOSLG, ID3, ID4, IDH3G, IFI44, IFNLR1,
IFT88, IGDCC3, IGDCC4, IGF1R, IGF2-AS, IGF2BP3, IGFBP1, IGFBP2, IGFBP3, IGFBP5, IGFBPL1, IGSF21, IGSF3, IGSF9B, IHH, IKZF3, IL12RB2, IL13, IL17C, IL17D, IL17RB, IL17REL, IL1R1, IL1RAPL2, IL20RA,
INA, INHA, INHBB, INPP4B, INSM2, INSRR, IQSEC1, IQSEC2, IQUB, IRAK1, IRS1, IRS4, IRX1, IRX5, ISL1, ISM1, ISM2, ITGA11, ITGA3, ITGA6, ITGA8, ITGA9, ITGB3, ITGB4, ITGB5,
ITIH5, ITPKA, ITPRID1, IZUMO1, JADE3, JAG2, JAKMIP1, JAM3, JCAD, JPH1, JPH2, JPH3, JPH4, KAAG1, KANK1, KANK4, KAZN, KBTBD13, KCNA1, KCNA4, KCNA5, KCNA6, KCNB1, KCNB2, KCNC1,
KCNC2, KCNC4, KCND2, KCND3, KCNF1, KCNG1, KCNG2, KCNG3, KCNH1, KCNH2, KCNH3, KCNH4, KCNH8, KCNIP4, KCNJ12, KCNJ3, KCNJ4, KCNJ5, KCNJ6, KCNJ8, KCNJ9, KCNK1, KCNK12, KCNK15, KCNK17,
KCNK3, KCNK4, KCNK9, KCNMA1, KCNMB4, KCNN3, KCNQ1OT1, KCNQ2, KCNQ3, KCNQ4, KCNS1, KCNS2, KCNS3, KCNT2, KCNV1, KCNV2, KCTD8, KDF1, KDM3A, KDR, KHDRBS3, KIAA1217, KIAA1549, KIAA1755, KIF12,
KIF17, KIF19, KIF1A, KIF25, KIF26A, KIF26B, KIF5A, KIF5C, KIF7, KIFC3, KIRREL3, KIRREL3-AS3, KIT, KITLG, KLC2, KLF14, KLF15, KLF5, KLHL14, KLHL29, KLHL34, KLHL35, KLHL40, KLKB1, KLRC1,
KREMEN1, KREMEN2, KRT18P55, KRT19, KRT222, KRT7, KRT72, KRTAP10-1, KRTAP10-11, KRTAP10-5, KRTAP10-8, KRTAP10-9, KRTAP12-3, KRTAP16-1, KRTAP19-1, KRTAP19-2, KRTAP19-4, KRTAP19-6, KRTAP20-1, KRTAP20-3, KRTAP22-1, KRTAP24-1, KRTAP4-6, KRTAP5-10, KRTAP6-1,
KRTAP6-2, KSR2, L1TD1, L3MBTL1, LACTB, LAD1, LAG3, LAMA1, LAMA2, LAMA3, LAMA4, LAMA5, LAMB1, LAMC2, LAPTM4B, LARP6, LAYN, LBH, LBX1, LCN8, LEP, LGI2, LGI3, LGMN, LGR5,
LHCGR, LHFPL3, LHFPL4, LHX1, LHX5, LHX6, LIF, LIMCH1, LIN28A, LIN28B, LINC00092, LINC00239, LINC00466, LINC00472, LINC00473, LINC00475, LINC00477, LINC00588, LINC00652, LINC01551, LINC01558, LINC01559, LINC02381, LINC02393, LINC02872,
LINC02897, LINC03040, LINGO1, LIPG, LKAAEAR1, LLGL2, LMF1, LMNA, LMOD1, LMTK3, LMX1A, LOC100126784, LOC100128531, LOC100129055, LOC100129138, LOC100129520, LOC100129620, LOC100130417, LOC100132111, LOC100132352, LOC100190940, LOC100287704, LOC100287834, LOC100287846, LOC100288748,
LOC100288814, LOC100288911, LOC100288974, LOC100289673, LOC100294362, LOC100505776, LOC100506321, LOC100506368, LOC100506730, LOC100507194, LOC100507205, LOC100507346, LOC143666, LOC145845, LOC146513, LOC200726, LOC283856, LOC284080, LOC284578, LOC284798, LOC285484, LOC285692, LOC286177, LOC286189, LOC339166,
LOC339685, LOC389332, LOC392364, LOC401320, LOC401463, LOC440461, LOC494141, LOC63930, LOC642236, LOC643542, LOC643923, LOC645166, LOC646903, LOC653486, LOC729911, LOC729970, LONRF2, LONRF3, LOX, LOXL1, LOXL2, LOXL4, LPAR3, LPL, LRAT,
LRCH2, LRFN5, LRIF1, LRP1B, LRP2, LRP4, LRP6, LRRC1, LRRC10B, LRRC2, LRRC3, LRRC32, LRRC38, LRRC4C, LRRC7, LRRC71, LRRC73, LRRC75A, LRRN1, LRRN2, LRRN4, LRRTM1, LTBP1, LTBP2, LTF,
LTK, LURAP1L, LUZP2, LUZP4, LVRN, LY6H, LYPD1, LYPD5, LYPD6, LYPD6B, LZTS3, MAB21L1, MAB21L2, MACF1, MACROD2, MACROD2-AS1, MACROH2A2, MAD2L2, MAEL, MAFA, MAFG, MAFG-AS1, MAGEB18, MAGEB2, MAGEB6,
MAGEC3, MAGI1, MAGI2, MAGI2-AS3, MAGI3, MAL, MAL2, MALL, MAMLD1, MANEAL, MAOA, MAP1B, MAP2, MAP3K9, MAP6, MAP7, MAP7D2, MAPK11, MAPK12, MAPK4, MAPK8IP1, MAPK8IP2, MARCHF1, MARCHF4, MARCKSL1,
MARK1, MARVELD3, MAST1, MAST4, MATN2, MATN3, MBNL3, MCAM, MCC, MCF2L, MCF2L-AS1, MCF2L2, MCHR1, MCHR2, MCIDAS, MCOLN2, MCOLN3, MCTP1, MDFI, MDGA1, MDK, MECOM, MECP2, MED12L, MEDAG,
MEG3, MEGF10, MEGF11, MEIOB, MEIOC, MEIS1, MEIS3, MEOX2, MESTIT1, METRN, METTL24, MFAP2, MFAP3L, MFSD2B, MGA, MGARP, MGAT3, MGAT5B, MGC12916, MIAT, MICAL3, MICU3, MID2, MINAR1, MIR1-1HG,
MIR105-2, MIR1197, MIR124-3, MIR1258, MIR125B1, MIR127, MIR1295A, MIR1301, MIR132, MIR134, MIR136, MIR137, MIR148A, MIR149, MIR152, MIR184, MIR193B, MIR196A2, MIR21, MIR212, MIR23C, MIR2682, MIR26A2, MIR299, MIR3131,
MIR3173, MIR3177, MIR3197, MIR31HG, MIR3202-1, MIR3202-2, MIR323A, MIR323B, MIR339, MIR34B, MIR34C, MIR3614, MIR3650, MIR3689A, MIR3689B, MIR3689C, MIR3689D1, MIR3689D2, MIR3689E, MIR3689F, MIR3690, MIR379, MIR380, MIR382, MIR411,
MIR424, MIR4255, MIR4264, MIR4281, MIR4284, MIR432, MIR433, MIR4456, MIR4457, MIR4488, MIR4500, MIR4520-1, MIR4520-2, MIR4535, MIR4778, MIR4787, MIR4792, MIR485, MIR503, MIR504, MIR509-1, MIR509-2, MIR509-3, MIR519B, MIR525,
MIR526B, MIR548F5, MIR548Y, MIR622, MIR663A, MIR668, MIR670, MIR718, MIR758, MIR767, MIR891A, MIR892B, MIR9-1, MIR9-1HG, MIR9-3, MIXL1, MKRN9P, MKX, MLNR, MLPH, MLXIPL, MME, MMP11, MMP15, MMP16,
MMP2, MMP24, MMP28, MN1, MNX1, MOCOS, MORC2, MORC2-AS1, MORC4, MORF4L2, MOS, MOV10L1, MPP2, MPPED1, MPPED2, MRAP2, MRC2, MRGPRG, MRGPRG-AS1, MROH2B, MROH7, MROH7-TTC4, MRPL50, MRPS33, MRS2P2,
MSC, MSI1, MSL3, MSL3B, MT1A, MT1G, MT1H, MT1IP, MT3, MTMR7, MTNR1B, MTRNR2L1, MTRNR2L2, MTUS1, MTUS2, MTX3, MXRA5, MXRA7, MYADML, MYCN, MYCNOS, MYEF2, MYH10, MYH11, MYH14,
MYLK, MYO10, MYO1B, MYO1D, MYO3A, MYO5C, MYO6, MYOD1, MYOM2, MYRF, MYRIP, MYZAP, N4BP3, NAA11, NACA4P, NACAD, NAGS, NALCN, NALF2, NAP1L3, NBL1, NBPF1, NCAM2, NCKAP1, NCMAP,
NCOR1P1, NCS1, NDFIP2, NDNF, NDP, NDRG2, NDRG4, NDUFA13, NEBL, NECAB1, NECTIN3, NECTIN3-AS1, NEFH, NEFL, NEFM, NEIL1, NELL1, NEO1, NES, NETO1, NEURL1, NEUROD1, NEUROD2, NEUROG2, NEUROG3,
NEXMIF, NFASC, NFATC2, NFATC4, NFIL3, NFKBIA, NGF, NGFR, NHERF2, NHLH2, NHSL2, NICOL1, NID2, NIM1K, NINL, NIPA1, NIPAL1, NKAIN1, NKAIN2, NKAIN3, NKAIN4, NKAPL, NKD1, NKX1-2, NKX2-3,
NKX2-4, NKX2-5, NKX2-6, NKX2-8, NKX3-1, NKX6-3, NLGN1, NLRP11, NLRP13, NLRP4, NLRP5, NLRP8, NMBR, NME8, NMNAT2, NMU, NMUR2, NNAT, NODAL, NOG, NOL4, NOS1, NOS1AP, NOS3, NOTO,
NOTUM, NOVA1, NOVA2, NOX5, NOXO1, NPAS2, NPAS4, NPBWR1, NPDC1, NPFFR2, NPHS2, NPM2, NPNT, NPPB, NPPC, NPR1, NPR3, NPTX1, NPTX2, NPTXR, NPW, NPY, NPY1R, NPY2R, NPY4R,
NPY5R, NR1I3, NR2E1, NR3C2, NRARP, NRBP2, NRCAM, NRG1, NRG2, NRG3, NRIP3, NRK, NRP1, NRP2, NRXN1, NSG1, NT5C1A, NT5E, NTF3, NTM, NTN1, NTN3, NTN4, NTNG1, NTRK2,
NUAK1, NWD2, NXN, NXNL2, NXPH1, NXPH2, NXPH3, OBSL1, OFD1, OGT, OLAH, OLFM1, OLFM2, OLFM3, OLIG2, ONECUT2, OOEP, OPCML, OPRD1, OPRK1, OPRM1, OR10AD1, OR10H3, OR10H4, OR10Q1,
OR13C4, OR13C8, OR1B1, OR1F1, OR1L4, OR1L8, OR2AT4, OR2F2, OR2L13, OR2T1, OR4C3, OR4D5, OR4K17, OR4M1, OR4N4, OR51I1, OR51Q1, OR5D13, OR5D16, OR5L1, OR5P3, OR6P1, OR7E156P, OR8H3, OR8J1,
OR9A4, ORM2, OSBP2, OSBPL10, OSBPL6, OSMR, OSR1, OTOL1, OTOP1, OTOP2, OTOP3, OTUD6A, OVOL1, OVOL2, OXT, P2RX2, P2RX5, P2RX5-TAX1BP3, P2RY6, P3H3, P3H4, PABPC1P2, PABPC3, PABPC4L, PABPC5,
PACSIN3, PAGE5, PAK6-AS1, PALM2AKAP2, PALM3, PALMD, PALS2, PAMR1, PANX2, PAPLN, PAPOLB, PAPPA, PAQR5, PAQR9, PARD3, PARM1, PARVA, PASD1, PAWR, PAX1, PAX6-AS1, PAX8, PAX9, PBK, PC,
PCDH1, PCDH10, PCDH17, PCDH19, PCDH20, PCDH7, PCDH8, PCDH9, PCGF2, PCLO, PCP4L1, PCSK1, PCSK6, PCSK9, PDE1B, PDE1C, PDE2A, PDE3A, PDE4B, PDE4DIP, PDE8B, PDE9A, PDGFA, PDGFB, PDGFRA,
PDGFRL, PDHA1, PDHA2, PDIA3P1, PDLIM3, PDPN, PDZRN4, PEAR1, PEG10, PERP, PEX5L, PFN2, PFN3, PGAP4, PGBD1, PGBD5, PGCKA1, PGK1, PGK2, PGM5P2, PGR, PHACTR3, PHF21B, PHF24, PHF8,
PHKA2, PHLDA1, PHLDA2, PHLDA3, PHLDB1, PHOSPHO1, PHOX2A, PHOX2B, PHRF1, PHYHIPL, PIANP, PIEZO2, PIGA, PIN1P1, PIP5K1B, PIP5KL1, PITPNM3, PITX3, PKDCC, PKDREJ, PKNOX2, PKP1, PLAC4, PLAG1, PLCD1,
PLCE1, PLCXD3, PLCZ1, PLEKHA7, PLEKHD1, PLEKHG1, PLEKHH1, PLEKHH2, PLEKHH3, PLK5, PLOD2, PLP2, PLPP3, PLPP4, PLPPR1, PLPPR4, PLPPR5, PLS3, PLXDC1, PLXNA2, PLXNA4, PNMA2, PNMA8B, PNMT, PNOC,
PNPLA3, PNPLA5, PODN, PODXL, PODXL2, POF1B, POM121L12, POMC, POPDC1, POPDC1-AS1, POPDC3, POTEC, POTED, POTEH, POU3F1, POU3F2, POU3F3, POU3F4, POU4F3, POU5F1B, POU5F2, PP12613, PP14571, PPFIA2, PPIC,
PPL, PPM1E, PPP1R13B, PPP1R14C, PPP1R1A, PPP1R1B, PPP1R2B, PPP1R2C, PPP1R36, PPP1R3C, PPP1R9A, PPP2R2C, PPP4R3C, PPP4R4, PRDM13, PRDM14, PRICKLE1, PRIMA1, PRKAA2, PRKCZ, PRKD1, PRKG1, PRLHR, PRMT8, PROB1,
PROKR2, PROM1, PRPH, PRPS2, PRR15, PRR18, PRR23A, PRR23B, PRR23C, PRR5, PRR5-ARHGAP8, PRRG1, PRRT1, PRRT2, PRRX1, PRRX2, PRSS12, PRSS23, PRSS3, PRSS35, PRSS38, PRTG, PRUNE2, PSAT1, PSD2,
PSD3, PSMA8, PSMB3, PTCHD1, PTCHD3, PTCHD4, PTGDR, PTGER3, PTGFR, PTGIS, PTH2R, PTHLH, PTK2, PTMS, PTPN14, PTPN21, PTPN3, PTPN5, PTPRD, PTPRF, PTPRG, PTPRK, PTPRM, PTPRN, PTPRN2,
PTPRO, PTPRT, PTPRU, PTPRZ1, PURG, PUS3, PYDC1, PYGO1, PYHIN1, PYY, PYY2, QRFPR, RAB11FIP4, RAB11FIP5, RAB15, RAB37, RAB3B, RAB3C, RAB40B, RAB6B, RAB9A, RACGAP1P1, RAD21L1, RAD51AP2, RAET1G,
RAET1L, RAI14, RAI2, RALYL, RAMP2, RANBP17, RAP1GAP, RAPGEF4, RAPH1, RARB, RARRES2, RASD1, RASD2, RASGEF1A, RASGRF1, RASGRF2, RASL10A, RASL12, RASSF10, RASSF5, RASSF8, RAX, RBBP7, RBFOX2, RBM20,
RBM24, RBM44, RBMXL2, RBMXL3, RBP1, RBP4, RBPMS, RBPMS2, RCAN2, RDH13, RDH16, REEP1, RELN, REM1, REREP3, RERG, RESP18, RFPL2, RFPL3, RFX6, RGMA, RGMB, RGS17, RGS22, RGS6,
RGS7BP, RGS9BP, RHBDF1, RHBDL3, RHCG, RHOD, RHOV, RIC3, RIMBP2, RIMKLA, RIMS2, RIMS4, RIPK4, RIPPLY2, RIPPLY3, RMST, RND3, RNF126P1, RNF150, RNF152, RNF157, RNF180, RNF182, RNF207, RNF220,
RNF32, RNF32-DT, RNF39, ROBO2, ROBO3, ROCK1P1, ROR1, ROR2, RORA, RORB, RP2, RPA2, RPL10, RPL31P11, RPP25, RPRM, RPRML, RPS6KA2, RPS6KA3, RPSAP52, RRAD, RSPO1, RSPO2, RSPO3, RSPO4,
RTBDN, RTKN, RTL1, RTL4, RTL6, RTN4RL1, RTN4RL2, RUNDC3B, RXFP3, RXRG, RYR2, RYR3, S1PR5, SACK1B, SACK1F, SALL2, SALL4, SAMD11, SAMD14, SAMD5, SARM1, SASH1, SAT1, SBK1, SBSPON,
SCAMP5, SCAND3, SCARA3, SCD, SCGB1C1, SCGB2B2, SCGB3A1, SCGN, SCML1, SCN3B, SCN4B, SCN5A, SCN8A, SCNN1B, SCNN1G, SCRT1, SCRT2, SCUBE1, SCUBE2, SCUBE3, SDC2, SDC3, SDK1, SDK2, SDR16C5,
SDR42E1, SEC14L2, SEC14L4, SEC31B, SEMA3F, SEMA4C, SEMA4F, SEMA5A, SEMA5B, SEMA6A, SEMA7A, SEPTIN10, SEPTIN3, SEPTIN8, SERP2, SERPINE2, SERTAD4, SERTAD4-AS1, SERTM1, SETBP1, SEZ6, SEZ6L, SEZ6L2, SFMBT1, SFMBT2,
SFRP1, SFRP2, SGCB, SGCE, SGCZ, SGIP1, SGK1, SGPP2, SH2D4A, SH2D5, SH3BGRL2, SH3BP4, SH3GL2, SH3GL3, SH3KBP1, SH3PXD2A, SH3PXD2B, SH3RF2, SH3RF3, SHANK3, SHC3, SHC4, SHCBP1L, SHE, SHISA2,
SHISA3, SHISA4, SHISA7, SHISA8, SHISA9, SHISAL2B, SHOX2, SHROOM2, SIAH3, SIRPD, SIX1, SIX4, SIX6, SKAP1, SKOR1, SLC10A4, SLC12A2, SLC12A5, SLC12A8, SLC13A5, SLC15A1, SLC16A10, SLC16A11, SLC16A12, SLC16A2,
SLC16A8, SLC16A9, SLC17A6, SLC18A2, SLC1A1, SLC1A2, SLC22A12, SLC22A17, SLC22A23, SLC22A31, SLC24A2, SLC24A4, SLC25A21, SLC25A27, SLC25A4, SLC25A51P1, SLC26A10P, SLC26A4, SLC26A5, SLC2A1, SLC2A10, SLC2A14, SLC2A2, SLC2A4, SLC30A10,
SLC30A2, SLC30A3, SLC30A4, SLC32A1, SLC35D3, SLC35F1, SLC35F4, SLC35G2, SLC35G5, SLC38A3, SLC44A3, SLC45A2, SLC4A10, SLC4A11, SLC4A3, SLC4A4, SLC5A1, SLC5A12, SLC60A1, SLC66A1LP, SLC6A1, SLC6A11, SLC6A15, SLC6A17, SLC6A2,
SLC6A20, SLC6A3, SLC6A4, SLC6A7, SLC7A10, SLC7A14, SLC7A2, SLC7A4, SLC8A3, SLC9A2, SLC9A5, SLCO2A1, SLCO4A1, SLCO5A1, SLFN12L, SLIT1, SLIT2, SLIT3, SLITRK1, SLITRK2, SLITRK3, SMAD9, SMARCA1, SMCR5, SMIM10L2B,
SMIM43, SMO, SMOC1, SMOC2, SMPD3, SMTNL2, SNAI2, SNAP25, SNAP91, SNAPC2, SNAR-F, SNCAIP, SNCB, SNORA70, SNORA70C, SNPH, SNRPB2, SNTB2, SNTG1, SNX16, SNX19, SNX22, SNX25, SNX31, SNX7,
SOBP, SOCS3, SORBS3, SORCS1, SORCS3, SOWAHA, SOWAHB, SOWAHC, SOX18, SOX2, SOX3, SOX30, SOX5, SP5, SP8, SP9, SPACA1, SPAG6, SPATA22, SPATA31D1, SPATA31H1, SPEG, SPESP1, SPINK2, SPINT1,
SPNS2, SPOCK1, SPON1, SPR, SPRY4, SPSB1, SPSB4, SPTBN1, SPTSSB, SPX, SRD5A1P1, SRPX, SRRM4, SSR4, SST, SSTR1, SSTR2, SSTR4, ST6GAL2, ST6GALNAC2, ST6GALNAC5, ST8SIA1, ST8SIA2, ST8SIA5, ST8SIA6,
STAC2, STC1, STC2, STEAP2, STK32A, STK33, STMN2, STMN3, STON2, STOX2, STRIP2, STUM, STXBP1, STXBP5L, STXBP6, SULT4A1, SUMO1P3, SUMO3, SUSD4, SUSD5, SV2B, SV2C, SVEP1, SYAP1, SYBU,
SYCP1, SYDE2, SYN2, SYN3, SYNDIG1, SYNE2, SYNGR3, SYNJ2, SYNM, SYNPR, SYT12, SYT13, SYT14, SYT15, SYT17, SYT5, SYT6, SYT7, SYT9, TAC1, TACR1, TACR3, TACSTD2, TAFA2, TAFA4,
TAFA5, TAGLN3, TAL1, TAMALIN, TBC1D16, TBC1D3, TBC1D30, TBC1D3F, TBX1, TBX2, TBX20, TBX21, TBX22, TBX3, TBX4, TBXT, TCAP, TCEA3, TCEANC, TCF15, TCF24, TCF7, TCF7L1, TCL1A, TDH,
TDRD10, TDRD5, TDRD6, TDRG1, TDRP, TEAD2, TEAD3, TEAD4, TEKT1, TENM4, TET1, TEX13A, TEX28, TF, TFAP2C, TFCP2L1, TFDP3, TFE3, TFPI2, TGFA, TGFB2, THBS4, THPO, THRB, THSD1,
THSD7A, THY1, TIAM1, TIGD7, TIMM22, TIMP3, TJP1, TKTL1, TKTL2, TLCD3A, TLCD3B, TLCD4-RWDD3, TLL1, TLL2, TLX2, TMC5, TMCC2, TMCC3, TMEFF1, TMEFF2, TMEM108, TMEM121, TMEM130, TMEM132A, TMEM132E,
TMEM132E-DT, TMEM150C, TMEM151A, TMEM151B, TMEM158, TMEM163, TMEM178A, TMEM179, TMEM181, TMEM196, TMEM198, TMEM215, TMEM233, TMEM235, TMEM243, TMEM255A, TMEM255B, TMEM26, TMEM266, TMEM273, TMEM37, TMEM45B, TMEM47, TMEM51, TMEM51-AS1,
TMEM54, TMEM63C, TMEM74, TMEM74B, TMEM98, TMOD1, TMPRSS12, TMPRSS5, TMSB4X, TNFRSF13C, TNFRSF18, TNFRSF21, TNFRSF8, TNFSF11, TNIK, TNK1, TNNI3, TOX2, TOX3, TP73, TPBG, TPD52L1, TPM1, TPTEP1, TRABD2A,
TRAF4, TRAPPC2, TRH, TRHDE, TRIL, TRIM17, TRIM36, TRIM47, TRIM60, TRIM67, TRIM71, TRIM9, TRNP1, TRO, TRPC1, TRPC3, TRPC4, TRPC5, TRPC6, TSC22D3, TSHZ2, TSIX, TSKU, TSLP, TSPAN11,
TSPAN12, TSPAN6, TSPAN7, TSPAN9, TSPEAR, TSPYL6, TSSK3, TSSK6, TTBK1, TTC14, TTC28, TTC39A, TTC9, TTLL6, TTLL9, TTPA, TTYH1, TUBA8, TUBB2B, TUBB3, TUG1, TWIST2, TYR, TYRO3, UACA,
UBE2QL1, UBQLNL, UCHL1, UCP1, UGT8, ULBP1, UNC13C, UNC5A, UNC5B, UNC5C, UPB1, USH1G, USP43, USP9X, UST, UTF1, UTS2R, VANGL1, VANGL2, VASH2, VAT1L, VCX, VDR, VEGFC, VGLL2,
VGLL3, VIPR2, VLDLR, VMO1, VN1R2, VN1R4, VSNL1, VSTM2L, VSX1, VSX2, VWA1, VWA2, VWA5B2, VWCE, WASF3, WDR86, WFDC2, WFS1, WHRN, WIF1, WIPF3, WNK2, WNK3, WNK4, WNT1,
WNT10A, WNT11, WNT2, WNT3, WNT3A, WNT4, WNT5A, WNT6, WNT7A, WNT7B, WNT9A, WNT9B, WRN, WSCD1, WSCD2, WT1, WT1-AS, WWC3, WWTR1-AS1, XCR1, XKR4, XKR6, XKRX, YBX2, YES1,
YIF1A, YPEL3, YY2, ZACN, ZAR1, ZBTB16, ZBTB20-AS1, ZBTB7C, ZBTB8A, ZBTB8B, ZCCHC12, ZDHHC22, ZFHX4, ZFPM1, ZFPM2, ZFR2, ZFTA, ZFYVE9, ZMYM6, ZMYND11, ZNF189, ZNF208, ZNF221, ZNF229, ZNF230,
ZNF233, ZNF239, ZNF280B, ZNF285, ZNF287, ZNF30, ZNF320, ZNF331, ZNF347, ZNF365, ZNF385B, ZNF404, ZNF462, ZNF514, ZNF518B, ZNF521, ZNF599, ZNF624, ZNF626, ZNF630, ZNF663P, ZNF665, ZNF676, ZNF680, ZNF704,
ZNF727, ZNF729, ZNF75A, ZNF804B, ZNF833P, ZNF85, ZNF853, ZNF860, ZNF99, ZNRF3, ZPBP2, ZRANB2-AS1, ZSCAN12P1, ZSCAN23, ZSWIM5, ZYG11A
